# collagen type XVII trimer

Organism: Rattus norvegicus
Source: Gene Ontology annotations
Aspect: cellular component
Evidence codes: IEA electronic annotation

A collagen homotrimer of alpha1(XVII) chains; type XVII collagen triple helices span the plasma membrane and associate with hemidesmosomes and the basal lamina where they bind laminin.

Genes annotated directly (1):
- Col17a1 (collagen type XVII alpha 1 chain): part of, IEA

Identifier: GO:0030937
Parent terms: is a transmembrane collagen trimer; is a protein complex involved in cell-matrix adhesion
